Philanthotoxin 343
Homo sapiens, DSigDB

Evidence: ChEMBL activity

Targets (3):
- GRIN1 (glutamate ionotropic receptor NMDA type subunit 1)
- GRIN2A (glutamate ionotropic receptor NMDA type subunit 2A)
- GRM1 (glutamate metabotropic receptor 1)
